# specific granule membrane (GO:0035579)

Organism: Homo sapiens
Source: miEAA, GO Annotations indirect mature

microRNAs (1065):
hsa-let-7a-2-3p, hsa-let-7a-5p, hsa-let-7b-5p, hsa-let-7c-3p, hsa-let-7c-5p, hsa-let-7d-5p, hsa-let-7e-5p, hsa-let-7f-5p, hsa-let-7g-3p, hsa-let-7g-5p, hsa-let-7i-5p, hsa-miR-1-3p, hsa-miR-100-3p, hsa-miR-100-5p, hsa-miR-101-3p, hsa-miR-103a-2-5p, hsa-miR-103a-3p, hsa-miR-106a-5p, hsa-miR-106b-5p, hsa-miR-107, hsa-miR-10a-3p, hsa-miR-10a-5p, hsa-miR-10b-5p, hsa-miR-1179, hsa-miR-1183,
hsa-miR-1185-5p, hsa-miR-1200, hsa-miR-122-3p, hsa-miR-122-5p, hsa-miR-1224-3p, hsa-miR-1224-5p, hsa-miR-1225-3p, hsa-miR-1226-3p, hsa-miR-1226-5p, hsa-miR-1227-5p, hsa-miR-1228-3p, hsa-miR-1229-3p, hsa-miR-122b-5p, hsa-miR-1233-3p, hsa-miR-1236-3p, hsa-miR-1238-5p, hsa-miR-124-3p, hsa-miR-124-5p, hsa-miR-1247-3p, hsa-miR-1248, hsa-miR-1249-5p, hsa-miR-1253, hsa-miR-1255a, hsa-miR-1255b-2-3p, hsa-miR-1255b-5p,
hsa-miR-1257, hsa-miR-125a-3p, hsa-miR-125a-5p, hsa-miR-125b-1-3p, hsa-miR-125b-5p, hsa-miR-126-3p, hsa-miR-126-5p, hsa-miR-1260a, hsa-miR-1260b, hsa-miR-1264, hsa-miR-1266-3p, hsa-miR-1268a, hsa-miR-1268b, hsa-miR-1272, hsa-miR-1273h-5p, hsa-miR-1275, hsa-miR-1277-5p, hsa-miR-1278, hsa-miR-1279, hsa-miR-128-1-5p, hsa-miR-128-2-5p, hsa-miR-128-3p, hsa-miR-1281, hsa-miR-1282, hsa-miR-1283,
hsa-miR-1285-3p, hsa-miR-1287-5p, hsa-miR-129-5p, hsa-miR-1292-3p, hsa-miR-1294, hsa-miR-1295a, hsa-miR-1296-3p, hsa-miR-1303, hsa-miR-1304-3p, hsa-miR-1304-5p, hsa-miR-1305, hsa-miR-1307-3p, hsa-miR-130a-3p, hsa-miR-130b-3p, hsa-miR-130b-5p, hsa-miR-1321, hsa-miR-133a-3p, hsa-miR-134-5p, hsa-miR-1343-3p, hsa-miR-135a-3p, hsa-miR-136-5p, hsa-miR-137-3p, hsa-miR-139-5p, hsa-miR-140-3p, hsa-miR-142-3p,
hsa-miR-142-5p, hsa-miR-143-5p, hsa-miR-144-3p, hsa-miR-1468-3p, hsa-miR-146a-5p, hsa-miR-1470, hsa-miR-148a-3p, hsa-miR-148b-3p, hsa-miR-149-3p, hsa-miR-150-5p, hsa-miR-151a-3p, hsa-miR-151a-5p, hsa-miR-152-3p, hsa-miR-154-3p, hsa-miR-155-3p, hsa-miR-155-5p, hsa-miR-15a-3p, hsa-miR-15a-5p, hsa-miR-15b-5p, hsa-miR-16-2-3p, hsa-miR-16-5p, hsa-miR-17-3p, hsa-miR-17-5p, hsa-miR-181a-2-3p, hsa-miR-181a-5p,
hsa-miR-181b-5p, hsa-miR-181c-3p, hsa-miR-181c-5p, hsa-miR-181d-5p, hsa-miR-182-3p, hsa-miR-182-5p, hsa-miR-1825, hsa-miR-1827, hsa-miR-183-5p, hsa-miR-185-5p, hsa-miR-186-3p, hsa-miR-186-5p, hsa-miR-18a-5p, hsa-miR-18b-3p, hsa-miR-18b-5p, hsa-miR-1909-5p, hsa-miR-190a-3p, hsa-miR-190a-5p, hsa-miR-190b-5p, hsa-miR-1910-3p, hsa-miR-1911-5p, hsa-miR-1914-3p, hsa-miR-1915-3p, hsa-miR-192-3p, hsa-miR-192-5p,
hsa-miR-193a-3p, hsa-miR-193b-3p, hsa-miR-193b-5p, hsa-miR-194-3p, hsa-miR-195-3p, hsa-miR-195-5p, hsa-miR-196a-3p, hsa-miR-196a-5p, hsa-miR-197-3p, hsa-miR-1972, hsa-miR-1976, hsa-miR-198, hsa-miR-199a-5p, hsa-miR-199b-5p, hsa-miR-19a-3p, hsa-miR-19a-5p, hsa-miR-19b-1-5p, hsa-miR-19b-2-5p, hsa-miR-19b-3p, hsa-miR-202-3p, hsa-miR-202-5p, hsa-miR-203a-3p, hsa-miR-203a-5p, hsa-miR-204-5p, hsa-miR-205-5p,
hsa-miR-2054, hsa-miR-208a-5p, hsa-miR-208b-5p, hsa-miR-20a-5p, hsa-miR-20b-3p, hsa-miR-20b-5p, hsa-miR-21-5p, hsa-miR-211-3p, hsa-miR-211-5p, hsa-miR-2110, hsa-miR-2115-5p, hsa-miR-212-5p, hsa-miR-214-3p, hsa-miR-214-5p, hsa-miR-215-3p, hsa-miR-215-5p, hsa-miR-217-5p, hsa-miR-218-5p, hsa-miR-219b-3p, hsa-miR-22-3p, hsa-miR-222-3p, hsa-miR-2276-3p, hsa-miR-2276-5p, hsa-miR-2278, hsa-miR-2355-5p,
hsa-miR-23a-5p, hsa-miR-23b-3p, hsa-miR-23b-5p, hsa-miR-24-3p, hsa-miR-2467-3p, hsa-miR-25-3p, hsa-miR-25-5p, hsa-miR-2681-5p, hsa-miR-2682-3p, hsa-miR-26a-5p, hsa-miR-26b-5p, hsa-miR-27a-3p, hsa-miR-27a-5p, hsa-miR-27b-3p, hsa-miR-27b-5p, hsa-miR-28-3p, hsa-miR-28-5p, hsa-miR-296-3p, hsa-miR-296-5p, hsa-miR-298, hsa-miR-299-3p, hsa-miR-29a-3p, hsa-miR-29b-1-5p, hsa-miR-301a-3p, hsa-miR-301b-3p,
hsa-miR-302a-3p, hsa-miR-302b-3p, hsa-miR-302b-5p, hsa-miR-302c-3p, hsa-miR-302d-3p, hsa-miR-302d-5p, hsa-miR-302e, hsa-miR-302f, hsa-miR-3065-3p, hsa-miR-3074-3p, hsa-miR-3074-5p, hsa-miR-30a-5p, hsa-miR-30b-3p, hsa-miR-30c-1-3p, hsa-miR-30c-2-3p, hsa-miR-30c-5p, hsa-miR-31-5p, hsa-miR-3116, hsa-miR-3118, hsa-miR-3120-5p, hsa-miR-3121-3p, hsa-miR-3123, hsa-miR-3125, hsa-miR-3126-5p, hsa-miR-3127-3p,
hsa-miR-3135a, hsa-miR-3135b, hsa-miR-3136-5p, hsa-miR-3137, hsa-miR-3139, hsa-miR-3140-5p, hsa-miR-3144-3p, hsa-miR-3145-3p, hsa-miR-3145-5p, hsa-miR-3148, hsa-miR-3149, hsa-miR-3151-5p, hsa-miR-3152-3p, hsa-miR-3152-5p, hsa-miR-3153, hsa-miR-3157-5p, hsa-miR-3158-3p, hsa-miR-3158-5p, hsa-miR-3160-3p, hsa-miR-3160-5p, hsa-miR-3161, hsa-miR-3170, hsa-miR-3171, hsa-miR-3173-3p, hsa-miR-3177-5p,
hsa-miR-3180, hsa-miR-3180-3p, hsa-miR-3181, hsa-miR-3182, hsa-miR-3183, hsa-miR-3184-3p, hsa-miR-3184-5p, hsa-miR-3187-3p, hsa-miR-3187-5p, hsa-miR-3189-3p, hsa-miR-3190-3p, hsa-miR-3190-5p, hsa-miR-3192-5p, hsa-miR-3194-3p, hsa-miR-3194-5p, hsa-miR-3196, hsa-miR-32-3p, hsa-miR-32-5p, hsa-miR-3200-5p, hsa-miR-3202, hsa-miR-320a-3p, hsa-miR-323a-5p, hsa-miR-324-5p, hsa-miR-328-3p, hsa-miR-329-3p,
hsa-miR-331-3p, hsa-miR-335-3p, hsa-miR-335-5p, hsa-miR-337-3p, hsa-miR-337-5p, hsa-miR-338-3p, hsa-miR-338-5p, hsa-miR-340-3p, hsa-miR-340-5p, hsa-miR-345-3p, hsa-miR-34a-5p, hsa-miR-34c-5p, hsa-miR-3529-5p, hsa-miR-3605-5p, hsa-miR-3606-3p, hsa-miR-3606-5p, hsa-miR-3609, hsa-miR-361-3p, hsa-miR-3612, hsa-miR-3613-3p, hsa-miR-3616-3p, hsa-miR-3617-3p, hsa-miR-3619-5p, hsa-miR-362-3p, hsa-miR-3620-3p,
hsa-miR-363-5p, hsa-miR-3649, hsa-miR-3650, hsa-miR-3658, hsa-miR-365a-3p, hsa-miR-365a-5p, hsa-miR-365b-3p, hsa-miR-365b-5p, hsa-miR-3661, hsa-miR-3663-5p, hsa-miR-3664-3p, hsa-miR-3665, hsa-miR-3666, hsa-miR-3672, hsa-miR-3674, hsa-miR-3675-3p, hsa-miR-3677-3p, hsa-miR-3679-5p, hsa-miR-3688-5p, hsa-miR-3689a-3p, hsa-miR-3689b-3p, hsa-miR-3689c, hsa-miR-3689d, hsa-miR-3691-3p, hsa-miR-3692-3p,
hsa-miR-370-3p, hsa-miR-3713, hsa-miR-3714, hsa-miR-371a-5p, hsa-miR-371b-5p, hsa-miR-372-3p, hsa-miR-372-5p, hsa-miR-373-3p, hsa-miR-373-5p, hsa-miR-374a-5p, hsa-miR-374b-5p, hsa-miR-375-3p, hsa-miR-376a-2-5p, hsa-miR-376a-5p, hsa-miR-376c-3p, hsa-miR-377-3p, hsa-miR-377-5p, hsa-miR-378a-3p, hsa-miR-378a-5p, hsa-miR-378j, hsa-miR-379-5p, hsa-miR-383-3p, hsa-miR-383-5p, hsa-miR-3907, hsa-miR-3908,
hsa-miR-3909, hsa-miR-3912-5p, hsa-miR-3913-3p, hsa-miR-3914, hsa-miR-3915, hsa-miR-3916, hsa-miR-3919, hsa-miR-3925-3p, hsa-miR-3925-5p, hsa-miR-3926, hsa-miR-3927-3p, hsa-miR-3929, hsa-miR-3934-5p, hsa-miR-3935, hsa-miR-3936, hsa-miR-3938, hsa-miR-3940-3p, hsa-miR-3941, hsa-miR-3942-3p, hsa-miR-3976, hsa-miR-3977, hsa-miR-411-5p, hsa-miR-412-3p, hsa-miR-423-3p, hsa-miR-423-5p,
hsa-miR-424-5p, hsa-miR-4251, hsa-miR-4257, hsa-miR-4265, hsa-miR-4266, hsa-miR-4267, hsa-miR-4270, hsa-miR-4271, hsa-miR-4279, hsa-miR-4280, hsa-miR-4281, hsa-miR-4282, hsa-miR-4284, hsa-miR-4287, hsa-miR-4291, hsa-miR-4295, hsa-miR-4296, hsa-miR-4302, hsa-miR-4310, hsa-miR-4314, hsa-miR-4316, hsa-miR-4322, hsa-miR-4326, hsa-miR-4327, hsa-miR-4329,
hsa-miR-433-3p, hsa-miR-4418, hsa-miR-4421, hsa-miR-4424, hsa-miR-4427, hsa-miR-4428, hsa-miR-4433a-3p, hsa-miR-4433b-3p, hsa-miR-4434, hsa-miR-4435, hsa-miR-4436b-5p, hsa-miR-4438, hsa-miR-4439, hsa-miR-4441, hsa-miR-4446-3p, hsa-miR-4452, hsa-miR-4454, hsa-miR-4455, hsa-miR-4457, hsa-miR-4458, hsa-miR-4463, hsa-miR-4468, hsa-miR-4469, hsa-miR-4470, hsa-miR-4471,
hsa-miR-4473, hsa-miR-4475, hsa-miR-4477a, hsa-miR-4477b, hsa-miR-4478, hsa-miR-448, hsa-miR-4480, hsa-miR-4485-3p, hsa-miR-4485-5p, hsa-miR-4486, hsa-miR-4487, hsa-miR-4490, hsa-miR-4494, hsa-miR-4495, hsa-miR-4499, hsa-miR-449a, hsa-miR-449b-3p, hsa-miR-449b-5p, hsa-miR-4500, hsa-miR-4510, hsa-miR-4513, hsa-miR-4514, hsa-miR-4516, hsa-miR-4519, hsa-miR-451a,
hsa-miR-4524a-3p, hsa-miR-4524a-5p, hsa-miR-4524b-3p, hsa-miR-4524b-5p, hsa-miR-4525, hsa-miR-4529-5p, hsa-miR-4533, hsa-miR-4535, hsa-miR-4537, hsa-miR-454-3p, hsa-miR-455-3p, hsa-miR-455-5p, hsa-miR-4635, hsa-miR-4638-5p, hsa-miR-4640-3p, hsa-miR-4641, hsa-miR-4643, hsa-miR-4645-5p, hsa-miR-4649-3p, hsa-miR-4650-5p, hsa-miR-4652-5p, hsa-miR-4653-3p, hsa-miR-4654, hsa-miR-4658, hsa-miR-4662a-3p,
hsa-miR-4663, hsa-miR-4665-5p, hsa-miR-4667-3p, hsa-miR-4668-3p, hsa-miR-4668-5p, hsa-miR-4671-3p, hsa-miR-4671-5p, hsa-miR-4672, hsa-miR-4673, hsa-miR-4680-5p, hsa-miR-4684-5p, hsa-miR-4685-3p, hsa-miR-4689, hsa-miR-4690-3p, hsa-miR-4691-3p, hsa-miR-4692, hsa-miR-4694-3p, hsa-miR-4695-3p, hsa-miR-4695-5p, hsa-miR-4696, hsa-miR-4698, hsa-miR-4699-3p, hsa-miR-4699-5p, hsa-miR-4700-3p, hsa-miR-4701-5p,
hsa-miR-4708-3p, hsa-miR-4708-5p, hsa-miR-4709-3p, hsa-miR-4711-3p, hsa-miR-4712-5p, hsa-miR-4713-3p, hsa-miR-4715-5p, hsa-miR-4717-5p, hsa-miR-4719, hsa-miR-4721, hsa-miR-4722-3p, hsa-miR-4722-5p, hsa-miR-4723-3p, hsa-miR-4723-5p, hsa-miR-4725-3p, hsa-miR-4726-3p, hsa-miR-4727-5p, hsa-miR-4728-5p, hsa-miR-4729, hsa-miR-4731-3p, hsa-miR-4732-5p, hsa-miR-4733-5p, hsa-miR-4735-3p, hsa-miR-4735-5p, hsa-miR-4739,
hsa-miR-4747-5p, hsa-miR-4753-3p, hsa-miR-4755-3p, hsa-miR-4756-3p, hsa-miR-4756-5p, hsa-miR-4757-5p, hsa-miR-4758-5p, hsa-miR-4761-5p, hsa-miR-4763-5p, hsa-miR-4764-3p, hsa-miR-4768-3p, hsa-miR-4768-5p, hsa-miR-4769-3p, hsa-miR-4769-5p, hsa-miR-4773, hsa-miR-4774-3p, hsa-miR-4775, hsa-miR-4776-3p, hsa-miR-4776-5p, hsa-miR-4777-5p, hsa-miR-4779, hsa-miR-4786-3p, hsa-miR-4789-3p, hsa-miR-4789-5p, hsa-miR-4790-3p,
hsa-miR-4795-3p, hsa-miR-4797-5p, hsa-miR-4799-5p, hsa-miR-4801, hsa-miR-484, hsa-miR-485-5p, hsa-miR-487a-3p, hsa-miR-488-5p, hsa-miR-489-3p, hsa-miR-490-3p, hsa-miR-490-5p, hsa-miR-493-5p, hsa-miR-495-3p, hsa-miR-497-5p, hsa-miR-499a-3p, hsa-miR-499b-3p, hsa-miR-5000-5p, hsa-miR-5001-3p, hsa-miR-5002-3p, hsa-miR-5007-3p, hsa-miR-5007-5p, hsa-miR-5009-3p, hsa-miR-5009-5p, hsa-miR-500a-5p, hsa-miR-500b-3p,
hsa-miR-5010-5p, hsa-miR-5011-3p, hsa-miR-5011-5p, hsa-miR-503-5p, hsa-miR-504-3p, hsa-miR-505-3p, hsa-miR-508-5p, hsa-miR-5088-3p, hsa-miR-5089-3p, hsa-miR-509-3-5p, hsa-miR-509-5p, hsa-miR-510-5p, hsa-miR-511-3p, hsa-miR-512-3p, hsa-miR-512-5p, hsa-miR-513a-3p, hsa-miR-513a-5p, hsa-miR-513b-3p, hsa-miR-513c-3p, hsa-miR-514a-3p, hsa-miR-514b-3p, hsa-miR-515-5p, hsa-miR-516a-3p, hsa-miR-516b-3p, hsa-miR-5186,
hsa-miR-5187-5p, hsa-miR-5189-5p, hsa-miR-518d-5p, hsa-miR-518e-5p, hsa-miR-518f-3p, hsa-miR-518f-5p, hsa-miR-5193, hsa-miR-5194, hsa-miR-5196-5p, hsa-miR-5197-3p, hsa-miR-519a-3p, hsa-miR-519a-5p, hsa-miR-519b-3p, hsa-miR-519b-5p, hsa-miR-519c-3p, hsa-miR-519c-5p, hsa-miR-519d-3p, hsa-miR-519e-5p, hsa-miR-520a-3p, hsa-miR-520a-5p, hsa-miR-520b-3p, hsa-miR-520c-3p, hsa-miR-520c-5p, hsa-miR-520d-3p, hsa-miR-520e-3p,
hsa-miR-520f-3p, hsa-miR-520g-3p, hsa-miR-520h, hsa-miR-522-5p, hsa-miR-523-5p, hsa-miR-525-5p, hsa-miR-526a-5p, hsa-miR-526b-3p, hsa-miR-526b-5p, hsa-miR-532-3p, hsa-miR-539-5p, hsa-miR-544a, hsa-miR-545-3p, hsa-miR-545-5p, hsa-miR-548a-3p, hsa-miR-548a-5p, hsa-miR-548aa, hsa-miR-548ab, hsa-miR-548ac, hsa-miR-548ad-5p, hsa-miR-548ae-3p, hsa-miR-548ae-5p, hsa-miR-548ag, hsa-miR-548ah-3p, hsa-miR-548ah-5p,
hsa-miR-548ai, hsa-miR-548aj-3p, hsa-miR-548aj-5p, hsa-miR-548ak, hsa-miR-548am-3p, hsa-miR-548am-5p, hsa-miR-548ap-3p, hsa-miR-548ap-5p, hsa-miR-548aq-3p, hsa-miR-548aq-5p, hsa-miR-548ar-3p, hsa-miR-548ar-5p, hsa-miR-548as-3p, hsa-miR-548as-5p, hsa-miR-548au-3p, hsa-miR-548au-5p, hsa-miR-548av-3p, hsa-miR-548av-5p, hsa-miR-548aw, hsa-miR-548ay-5p, hsa-miR-548az-3p, hsa-miR-548b-3p, hsa-miR-548b-5p, hsa-miR-548ba, hsa-miR-548bb-3p,
hsa-miR-548bb-5p, hsa-miR-548c-3p, hsa-miR-548c-5p, hsa-miR-548d-3p, hsa-miR-548d-5p, hsa-miR-548e-3p, hsa-miR-548e-5p, hsa-miR-548f-3p, hsa-miR-548f-5p, hsa-miR-548g-3p, hsa-miR-548g-5p, hsa-miR-548h-3p, hsa-miR-548h-5p, hsa-miR-548i, hsa-miR-548j-3p, hsa-miR-548j-5p, hsa-miR-548k, hsa-miR-548l, hsa-miR-548n, hsa-miR-548o-5p, hsa-miR-548p, hsa-miR-548q, hsa-miR-548s, hsa-miR-548t-3p, hsa-miR-548v,
hsa-miR-548w, hsa-miR-548x-3p, hsa-miR-548x-5p, hsa-miR-548y, hsa-miR-548z, hsa-miR-551b-5p, hsa-miR-552-5p, hsa-miR-5571-5p, hsa-miR-558, hsa-miR-5580-3p, hsa-miR-5582-3p, hsa-miR-5585-3p, hsa-miR-5586-3p, hsa-miR-559, hsa-miR-5590-3p, hsa-miR-561-5p, hsa-miR-562, hsa-miR-5680, hsa-miR-5685, hsa-miR-5688, hsa-miR-5692b, hsa-miR-5692c, hsa-miR-5693, hsa-miR-5694, hsa-miR-5695,
hsa-miR-5698, hsa-miR-5699-3p, hsa-miR-570-5p, hsa-miR-5700, hsa-miR-5703, hsa-miR-5704, hsa-miR-574-5p, hsa-miR-577, hsa-miR-578, hsa-miR-580-3p, hsa-miR-585-3p, hsa-miR-588, hsa-miR-590-3p, hsa-miR-590-5p, hsa-miR-592, hsa-miR-596, hsa-miR-597-5p, hsa-miR-598-3p, hsa-miR-599, hsa-miR-603, hsa-miR-605-3p, hsa-miR-606, hsa-miR-6072, hsa-miR-6073, hsa-miR-6077,
hsa-miR-6083, hsa-miR-6086, hsa-miR-609, hsa-miR-610, hsa-miR-612, hsa-miR-6127, hsa-miR-6129, hsa-miR-6130, hsa-miR-6132, hsa-miR-6133, hsa-miR-615-3p, hsa-miR-616-5p, hsa-miR-617, hsa-miR-619-5p, hsa-miR-622, hsa-miR-625-3p, hsa-miR-625-5p, hsa-miR-627-3p, hsa-miR-627-5p, hsa-miR-629-3p, hsa-miR-629-5p, hsa-miR-631, hsa-miR-635, hsa-miR-636, hsa-miR-637,
hsa-miR-638, hsa-miR-640, hsa-miR-641, hsa-miR-642a-3p, hsa-miR-642a-5p, hsa-miR-642b-3p, hsa-miR-646, hsa-miR-649, hsa-miR-6499-3p, hsa-miR-650, hsa-miR-6501-3p, hsa-miR-6506-5p, hsa-miR-6508-5p, hsa-miR-6509-3p, hsa-miR-651-3p, hsa-miR-651-5p, hsa-miR-6510-5p, hsa-miR-6511a-3p, hsa-miR-6511a-5p, hsa-miR-6511b-3p, hsa-miR-6512-3p, hsa-miR-6514-3p, hsa-miR-6514-5p, hsa-miR-6516-3p, hsa-miR-6516-5p,
hsa-miR-655-3p, hsa-miR-656-3p, hsa-miR-658, hsa-miR-660-3p, hsa-miR-661, hsa-miR-662, hsa-miR-665, hsa-miR-670-3p, hsa-miR-670-5p, hsa-miR-6715a-3p, hsa-miR-6720-5p, hsa-miR-6721-5p, hsa-miR-6727-3p, hsa-miR-6728-3p, hsa-miR-6728-5p, hsa-miR-6729-3p, hsa-miR-6730-3p, hsa-miR-6732-5p, hsa-miR-6733-3p, hsa-miR-6733-5p, hsa-miR-6734-3p, hsa-miR-6734-5p, hsa-miR-6738-3p, hsa-miR-6738-5p, hsa-miR-6739-5p,
hsa-miR-6741-3p, hsa-miR-6742-3p, hsa-miR-6744-3p, hsa-miR-6745, hsa-miR-6747-3p, hsa-miR-6748-3p, hsa-miR-6748-5p, hsa-miR-6749-3p, hsa-miR-6749-5p, hsa-miR-6750-5p, hsa-miR-6752-3p, hsa-miR-6752-5p, hsa-miR-6753-5p, hsa-miR-6754-3p, hsa-miR-6754-5p, hsa-miR-6755-3p, hsa-miR-6756-3p, hsa-miR-6757-5p, hsa-miR-6758-5p, hsa-miR-676-5p, hsa-miR-6760-5p, hsa-miR-6761-5p, hsa-miR-6762-3p, hsa-miR-6762-5p, hsa-miR-6764-5p,
hsa-miR-6768-5p, hsa-miR-6769b-3p, hsa-miR-6771-3p, hsa-miR-6772-5p, hsa-miR-6773-3p, hsa-miR-6774-5p, hsa-miR-6776-5p, hsa-miR-6778-3p, hsa-miR-6779-5p, hsa-miR-6780a-5p, hsa-miR-6780b-5p, hsa-miR-6781-3p, hsa-miR-6783-3p, hsa-miR-6783-5p, hsa-miR-6784-3p, hsa-miR-6785-5p, hsa-miR-6787-3p, hsa-miR-6788-5p, hsa-miR-6790-3p, hsa-miR-6790-5p, hsa-miR-6791-3p, hsa-miR-6792-5p, hsa-miR-6793-3p, hsa-miR-6795-3p, hsa-miR-6797-5p,
hsa-miR-6799-5p, hsa-miR-6801-3p, hsa-miR-6802-5p, hsa-miR-6804-5p, hsa-miR-6806-5p, hsa-miR-6807-3p, hsa-miR-6807-5p, hsa-miR-6808-3p, hsa-miR-6808-5p, hsa-miR-6809-3p, hsa-miR-6809-5p, hsa-miR-6810-3p, hsa-miR-6813-3p, hsa-miR-6815-5p, hsa-miR-6816-5p, hsa-miR-6817-3p, hsa-miR-6817-5p, hsa-miR-6818-3p, hsa-miR-6818-5p, hsa-miR-6819-3p, hsa-miR-6821-3p, hsa-miR-6821-5p, hsa-miR-6822-5p, hsa-miR-6823-5p, hsa-miR-6825-5p,
hsa-miR-6826-3p, hsa-miR-6827-3p, hsa-miR-6828-5p, hsa-miR-6829-3p, hsa-miR-6829-5p, hsa-miR-6830-3p, hsa-miR-6830-5p, hsa-miR-6831-3p, hsa-miR-6831-5p, hsa-miR-6832-3p, hsa-miR-6832-5p, hsa-miR-6833-3p, hsa-miR-6834-3p, hsa-miR-6834-5p, hsa-miR-6836-5p, hsa-miR-6837-3p, hsa-miR-6838-5p, hsa-miR-6839-5p, hsa-miR-6840-3p, hsa-miR-6842-5p, hsa-miR-6843-3p, hsa-miR-6844, hsa-miR-6845-3p, hsa-miR-6845-5p, hsa-miR-6847-3p,
hsa-miR-6848-3p, hsa-miR-6849-3p, hsa-miR-6851-5p, hsa-miR-6852-3p, hsa-miR-6852-5p, hsa-miR-6853-5p, hsa-miR-6855-3p, hsa-miR-6855-5p, hsa-miR-6856-5p, hsa-miR-6857-3p, hsa-miR-6858-3p, hsa-miR-6858-5p, hsa-miR-6859-3p, hsa-miR-6859-5p, hsa-miR-6860, hsa-miR-6862-3p, hsa-miR-6864-3p, hsa-miR-6865-3p, hsa-miR-6865-5p, hsa-miR-6866-5p, hsa-miR-6867-3p, hsa-miR-6867-5p, hsa-miR-6870-5p, hsa-miR-6871-3p, hsa-miR-6872-3p,
hsa-miR-6873-3p, hsa-miR-6873-5p, hsa-miR-6875-5p, hsa-miR-6877-3p, hsa-miR-6878-3p, hsa-miR-6878-5p, hsa-miR-6883-5p, hsa-miR-6884-3p, hsa-miR-6884-5p, hsa-miR-6885-3p, hsa-miR-6887-3p, hsa-miR-6888-3p, hsa-miR-6890-3p, hsa-miR-6890-5p, hsa-miR-6891-3p, hsa-miR-6891-5p, hsa-miR-6892-3p, hsa-miR-6893-3p, hsa-miR-6893-5p, hsa-miR-6894-3p, hsa-miR-6894-5p, hsa-miR-7-5p, hsa-miR-708-3p, hsa-miR-708-5p, hsa-miR-7106-3p,
hsa-miR-7106-5p, hsa-miR-711, hsa-miR-7110-3p, hsa-miR-7110-5p, hsa-miR-7111-5p, hsa-miR-7113-3p, hsa-miR-7113-5p, hsa-miR-7151-3p, hsa-miR-7152-5p, hsa-miR-7156-3p, hsa-miR-7157-5p, hsa-miR-7160-5p, hsa-miR-7162-5p, hsa-miR-744-5p, hsa-miR-7515, hsa-miR-759, hsa-miR-761, hsa-miR-764, hsa-miR-766-3p, hsa-miR-769-3p, hsa-miR-769-5p, hsa-miR-770-5p, hsa-miR-7705, hsa-miR-7843-3p, hsa-miR-7845-5p,
hsa-miR-7851-3p, hsa-miR-7854-3p, hsa-miR-7973, hsa-miR-7977, hsa-miR-8054, hsa-miR-8055, hsa-miR-8058, hsa-miR-8059, hsa-miR-8063, hsa-miR-8064, hsa-miR-8067, hsa-miR-8068, hsa-miR-8485, hsa-miR-873-3p, hsa-miR-873-5p, hsa-miR-874-5p, hsa-miR-877-3p, hsa-miR-877-5p, hsa-miR-887-5p, hsa-miR-888-3p, hsa-miR-889-3p, hsa-miR-891a-3p, hsa-miR-892c-5p, hsa-miR-9-5p, hsa-miR-922,
hsa-miR-924, hsa-miR-92a-3p, hsa-miR-92b-3p, hsa-miR-93-3p, hsa-miR-93-5p, hsa-miR-936, hsa-miR-939-3p, hsa-miR-940, hsa-miR-942-5p, hsa-miR-9500, hsa-miR-96-3p, hsa-miR-96-5p, hsa-miR-98-5p, hsa-miR-99a-5p, hsa-miR-99b-5p
